Organism: Rattus norvegicus
Source: Gene Ontology annotations
Aspect: biological process
Evidence codes: IEA electronic annotation; ISO sequence orthology

Genes annotated directly (4):
- Atp9a (ATPase phospholipid transporting 9A): involved in, ISO
- Prkn (parkin RBR E3 ubiquitin protein ligase): involved in, IEA; ISO
- Rab7a (RAB7A, member RAS oncogene family): involved in, ISO
- Vps4b (vacuolar protein sorting 4 homolog B): involved in, ISO

GO term: negative regulation of exosomal secretion
Any process that stops, prevents or reduces the frequency, rate or extent of exosomal secretion.
Identifier: GO:1903542
Synonyms: down regulation of exosomal secretion; down regulation of exosomal secretory pathway; down regulation of extracellular vesicular exosome secretion; down regulation of secretion of exosome; down-regulation of exosomal secretion; down-regulation of exosomal secretory pathway
Parent terms: is a negative regulation of exocytosis; is a regulation of exosomal secretion
Regulates: negatively regulates exosomal secretion
